Organism: Homo sapiens
Source: Harmonizome dataset CTD Gene-Chemical Interactions
Set type: chemical
Association: gene-chemical associations by manual literature curation
Measurement: association by literature curation

Genes (1):
- CYP2E1 (cytochrome P450 family 2 subfamily E member 1)

Set: Alkaloids
Any of the naturally occurring, basic nitrogen compounds (mostly heterocyclic) occurring mostly in the plant kingdom, but also found in bacteria, fungi, and animals. By extension, certain neutral compounds biogenetically related to basic alkaloids are also classed as alkaloids. Amino acids, peptides, proteins, nucleotides, nucleic acids, amino sugars and antibiotics are not normally regarded as alkaloids. Compounds in which the nitrogen is exocyclic (dopamine, mescaline, serotonin, etc.) are usually classed as amines rather than alkaloids. (Chemical Entities of Biological Interest Ontology, CHEBI_22315)
Link: http://ctdbase.org/detail.go?type=chem&acc=D000470
